Disease: aortic dissection
Species: Rattus norvegicus
Database: Alliance of Genome Resources disease annotations
Description: An aortic disease that is characterized by tearing of the intimal layer of the aorta resulting in separation of the layers of the aortic wall.
Identifier: DOID:0080685
Synonyms: acute aortic dissection; acute aortic dissections; aortic dissections
Parent terms: is a aortic disease
Evidence codes: IEA electronic annotation

Associated genes (11):
- Acta1 (actin, alpha 1, skeletal muscle): marker via orthology, IEA based on ACTA1 (Hsa)
- Best3 (bestrophin 3): implicated via orthology, IEA based on Best3 (Mmu)
- Efemp2 (EGF-like fibulin extracellular matrix protein 2): marker via orthology, IEA based on EFEMP2 (Hsa)
- Ephb1 (Eph receptor B1): marker via orthology, IEA based on EPHB1 (Hsa)
- Fbn1 (fibrillin 1): implicated via orthology, IEA based on Fbn1 (Mmu)
- H19 (H19 imprinted maternally expressed transcript): marker via orthology, IEA based on H19 (Hsa)
- Kif6 (kinesin family member 6): implicated via orthology, IEA based on KIF6 (Hsa)
- Mir143 (microRNA 143): marker via orthology, IEA based on MIR143 (Hsa)
- Mir145 (microRNA 145): marker via orthology, IEA based on MIR145 (Hsa)
- Nono (non-POU domain containing, octamer-binding): marker via orthology, IEA based on NONO (Hsa)
- Spp1 (secreted phosphoprotein 1): marker via orthology, IEA based on SPP1 (Hsa)
